Transcription factor: SOX1 (SRY-box transcription factor 1)
Species: Homo sapiens
Database: ChEA3 tissue library, breast
Content: genes co-expressed with the factor in samples of this tissue

Co-expressed genes (300):
RP11-583F24.4 KRTAP4-4 KRTAP5-3 RP1-232L24.5 MTND4P3 RP11-564H18.1 IGKV2-19 IGKV3OR2-5 RP11-165D20.1 SIGLEC26P SFTPA3P AC079112.1 COX6CP11 OR6C74 PIGQP1 KRT8P50 OR9I1 GS1-542M4.3 IGHV3-76 COX6CP3 RP11-552J9.11 VN1R70P RP11-769N21.2 IGKV2-38 CTD-2028E8.1
AC068287.1 MAGEB6B PPP3R2 RPS26P56 PPIAL4E BDH2P1 TBC1D21 AC010975.2 RP11-18M17.1 KRTAP9-4 GAPDHS GLB1L2 KRTAP9-9 BP-2168N6.1 UQCRHP4 OR10R1P CT47B1 TAS2R16 CDRT15P14 CTB-179I1.3 MROH2B RP11-178C3.7 CTD-2319I12.9 RP11-407A16.1 AC093106.4
CLDN25 NPBWR1 RP1-192P9.1 RP11-215C7.3 RP4-666O22.3 RP1-154J13.2 PPP1R10P1 CTD-2194F4.2 OR5T1 RP11-38O23.7 RP11-305E17.4 OVOL2 RP11-541M12.3 OR4L1 OR5BB1P RP1-20N18.4 MTND4P10 OR52I2 OR1B1 VN1R67P OR4F28P RP4-614C10.5 KCND3 IGLVIV-53 PHF7
OR10G6 RP11-464I4.1 APOBEC1 RP11-10F11.4 ZNF788P AF213884.1 DEFB118 OR1Q1 XCL2 RP11-492O8.1 AJAP1 URAD GLDCP1 TAAR3P RPL7P31 NMNAT1P5 PKMP4 RP11-814M22.2 AC016894.1 RP13-147D17.1 RPS3P2 H2AC11 ART2BP FAM90A23 PPP2R2DP1
HNRNPFP1 RP11-498E11.2 KNOP1P3 QTRT1 FAM47B TAS2R9 MTND5P8 ARHGAP25 PRMT8 PEX12P1 PNPT1 KRT18P58 AC087762.1 UBE2NP1 TMPPE AC004006.2 MSRB1P1 KRT18P54 TRAV3 PA2G4P1 OR1L3 HADHAP1 CTD-2616J11.15 RP13-88F20.1 CTD-2522B17.8
ZWILCH RP11-28O3.1 PRDX4P1 RP11-583F24.3 KRT125P RP11-552J9.1 RP11-527L4.9 SLC9B1P1 TRIM80P EXOC5P1 ABHD17AP6 CH507-216K13.1 GRAMD4P4 WNT4 LAPTM4BP1 RP5-967N21.2 OR1L1 RP11-255A11.4 RP11-375N15.1 TRIM51BP SLC25A38P1 C16orf78 RPS3AP3 PIK3R6 RP11-747H12.1
C2orf69P1 ZNF366 OTX2 VN1R5 SRGAP3 EEF1DP6 RP11-46I8.4 RP11-321E2.5 OR2T7 CT47A11 POM121L2 RP11-344N17.15 MYBPC2 IGKV2D-38 FAM166AP5 RP11-384B12.3 IGHV3-33-2 NDUFB4P5 RP11-6K23.1 RAC1P5 RP11-471G13.2 HMGB1P18 PCOTH RP11-571M6.15 NKAIN1P1
ALPI GHC-602D8.2 AC000078.5 HMGN1P28 ENPP7P12 HPCA RP11-147I11.1 RP11-154P18.2 ACSM5P1 OR2T4 OR7L1P CBL LKAAEAR1 IGHVIII-76-1 RP11-459O16.7 RP11-404K5.3 RP11-206F17.2 RP11-369K17.2 CNN2P7 PRSS50 LINC00265-2P RP11-552J9.9 CIR1P3 RP11-409C19.2 MROH5
TAS2R8 RP11-125A15.3 CTD-2571L23.9 RP11-693I21.1 AC007389.2 RP11-445P17.5 RP13-347D8.7 RP11-285M22.2 MRPS21P8 PRR25 RP3-355L5.3 ASS1P10 AADACL4 SLC15A5 TOP3BP1 RP11-93M12.1 SSU72L5 IGKV2-18 KRTAP10-1 MTND4P33 AQP7P5 C11orf40 CEP72 DEFB121 NPIPB7
RP11-159H20.3 AP000435.3 RIT2 RPL31P20 RPL23AP80 OPN1MW2 SRD5A1P1 ELMO2P1 RP11-504E21.1 PRMT7 RP1-223D17.1 AKR1B10P2 KRT16P4 RP13-77O11.8 SSX15P RPS26P24 NDUFA12P1 NMNAT1P4 KCNN2 ARIH2P1 KRTAP4-12 L34079.2 AC009474.1 SAGE2P ISLR2
FOXK2 FEM1AP3 RP11-301M17.1 GPRASP1 AC092162.2 KCNC1 RP11-126O22.11 SPAM1 LCN15 RP11-294C11.3 CRYGFP OR4A41P KRTAP11-1 DGKK AC007064.29 CHMP4A AC004062.2 AC003958.1 KRT41P RP11-115N12.1 BNIP3P20 LRRC53 RP11-177C12.1 RP11-126O22.2 HSPA8P17
CTA-963H5.5 RP11-87N24.1 BTF3P14 DUX4L29 IGHV3-79 RIBC2 CRHR1 SPATA31B1P GCNT1P2 S100PBP MAGEC3 JAKMIP1 LYARP1 SLC9B1P2 FAM8A6P GS1-164F24.1 RP11-281J9.1 KATNBL1P6 AF254982.2 UBE2V1P6 AC021106.1 NPVF RP1-321E8.5 RP11-440D17.2 RP11-603K19.1
